# PMC8493301-Table 1.docx-0-EGFR EGFR

Organism: Homo sapiens
Source: Enrichr library Rummagene kinases
Set type: gene sets mined from supplementary tables of open-access papers
Resource: https://rummagene.com/

Genes (24):
- ELK1 (ETS transcription factor ELK1)
- ERBB2 (erb-b2 receptor tyrosine kinase 2)
- FLNA (filamin A)
- FLNB (filamin B)
- FLNC (filamin C)
- FLT1 (fms related receptor tyrosine kinase 1)
- FLT4 (fms related receptor tyrosine kinase 4)
- FN1 (fibronectin 1)
- FYN (FYN proto-oncogene, Src family tyrosine kinase)
- GRB2 (growth factor receptor bound protein 2)
- GSK3B (glycogen synthase kinase 3 beta)
- HGF (hepatocyte growth factor)
- HRAS (HRas proto-oncogene, GTPase)
- IBSP (integrin binding sialoprotein)
- IGF1 (insulin like growth factor 1)
- IGF1R (insulin like growth factor 1 receptor)
- ILK (integrin linked kinase)
- ITGA1 (integrin subunit alpha 1)
- ITGA10 (integrin subunit alpha 10)
- ITGA11 (integrin subunit alpha 11)
- ITGA2 (integrin subunit alpha 2)
- ITGA2B (integrin subunit alpha 2b)
- ITGA3 (integrin subunit alpha 3)
- ITGA4 (integrin subunit alpha 4)

Study: PMC8493301
